PD081356
Homo sapiens, Probes & Drugs

Targets (12):
- PRKCB (protein kinase C beta): biochemical pActivity 4.92
- PRKCI (protein kinase C iota): biochemical pActivity 4.92
- PRKCD (protein kinase C delta): biochemical pActivity 4.92
- PRKD3 (protein kinase D3): biochemical pActivity 4.92
- PRKCQ (protein kinase C theta): biochemical pActivity 4.92
- PRKD1 (protein kinase D1): biochemical pActivity 4.92
- PRKCA (protein kinase C alpha): biochemical pActivity 4.92
- PRKCG (protein kinase C gamma): biochemical pActivity 4.92
- PRKCE (protein kinase C epsilon): biochemical pActivity 4.92
- PRKCZ (protein kinase C zeta): biochemical pActivity 4.92
- PRKCH (protein kinase C eta): biochemical pActivity 4.92
- TOP1 (DNA topoisomerase I): biochemical pActivity 7.4
